ABp(WBbt:0005994)
Caenorhabditis elegans, WormEnrichr library Anatomic Associations WormBase 2018

Set type: genes associated with an anatomical structure

Genes (19):
oma-1 ten-1 plp-1 mes-3 gpa-16 spn-4 scc-1 nhr-2 par-6 klp-16 wrm-1 mrg-1 ftt-2 neg-1 era-1 ooc-5 mex-6 sun-1 inx-3
